# putrescine catabolic process

Organism: Sus scrofa
Source: Gene Ontology annotations
Aspect: biological process
Evidence codes: IEA electronic annotation

The chemical reactions and pathways resulting in the breakdown of putrescine, 1,4-diaminobutane; putrescine is the metabolic precursor of spermidine and spermine.

Genes annotated directly (2):
- SAT1 (spermidine/spermine N1-acetyltransferase 1): involved in, IEA
- PAOX (polyamine oxidase): involved in, IEA

Identifier: GO:0009447
Synonyms: putrescine breakdown; putrescine catabolism; putrescine degradation
Parent terms: is a polyamine catabolic process; is a putrescine metabolic process
